Organism: Bos taurus
Source: Gene Ontology annotations
Aspect: cellular component
Evidence codes: IEA electronic annotation

Genes annotated directly (2):
- TAF1A (TATA-box binding protein associated factor, RNA polymerase I subunit A): part of, IEA
- TAF1B (TATA-box binding protein associated factor, RNA polymerase I subunit B): part of, IEA

Further genes annotated to more specific terms (2):
TAF1C, TAF1D

GO term: RNA polymerase I transcription regulator complex
A transcription factor complex that acts at a regulatory region of a gene transcribed by RNA polymerase I.
Identifier: GO:0000120
Parent terms: is a transcription regulator complex; is a nuclear protein-containing complex; part of nucleolus
Child terms with annotated genes: RNA polymerase transcription factor SL1 complex (3); RNA polymerase I core factor complex (2)
